Organism: Mus musculus
Source: MSigDB 2026.2.Mm, Mammalian Phenotype Ontology

Members (35):
- Aire (autoimmune regulator)
- Ccnt1 (cyclin T1)
- Ccr7 (C-C motif chemokine receptor 7)
- Clec4a2 (C-type lectin domain family 4, member a2)
- Ctla4 (cytotoxic T-lymphocyte-associated protein 4)
- Ctsb (cathepsin B)
- Ctsl (cathepsin L)
- Ctss (cathepsin S)
- Cyp19a1 (cytochrome P450, family 19, subfamily a, polypeptide 1)
- E2f1 (E2F transcription factor 1)
- Fas (Fas cell surface death receptor)
- Fcgr2b (Fc receptor, IgG, low affinity IIb)
- Foxo3 (forkhead box O3)
- Foxp3 (forkhead box P3)
- Id3 (inhibitor of DNA binding 3)
- Il12rb2 (interleukin 12 receptor, beta 2)
- Il2 (interleukin 2)
- Il2ra (interleukin 2 receptor, alpha chain)
- Il4 (interleukin 4)
- Lat (linker for activation of T cells)
- Mark2 (MAP/microtubule affinity regulating kinase 2)
- Mbd2 (methyl-CpG binding domain protein 2)
- Mtus1 (mitochondrial tumor suppressor 1)
- Pip4k2c (phosphatidylinositol-5-phosphate 4-kinase, type II, gamma)
- Polb (polymerase (DNA directed), beta)
- Prkdc (protein kinase, DNA activated, catalytic polypeptide)
- Ptpn6 (protein tyrosine phosphatase, non-receptor type 6)
- Relb (Relb proto-oncogene, NFKB subunit)
- Slc33a1 (solute carrier family 33 (acetyl-CoA transporter), member 1)
- Socs1 (suppressor of cytokine signaling 1)
- Tgfb1 (transforming growth factor, beta 1)
- Tlr7 (toll-like receptor 7)
- Traf3ip2 (TRAF3 interacting protein 2)
- Trex1 (three prime repair exonuclease 1)
- Xcl1 (chemokine (C motif) ligand 1)

Gene list: MP_SALIVARY_GLAND_INFLAMMATION
local accumulation of fluid, plasma proteins, and leukocytes in one or more salivary glands
Exact source: MP:0001870
